Disease: dyschromatosis universalis hereditaria
Species: Drosophila melanogaster
Database: Alliance of Genome Resources disease annotations
Description: A pigmentation disease characterized by reticulate hyper- and hypo-pigmentated macules in a generalized distribution.
Identifier: DOID:0060304
Parent terms: is a pigmentation disease; is a Genetic Skin Diseases
Evidence codes: IEA electronic annotation

Associated genes (2):
- Hmt-1 (Heavy metal tolerance factor 1): implicated via orthology, IEA based on ABCB6 (Hsa)
- SKIP (Shal K[+] channel interacting protein): implicated via orthology, IEA based on SASH1 (Hsa)
